# negative regulation of extrinsic apoptotic signaling pathway

Organism: Danio rerio
Source: Gene Ontology annotations
Aspect: biological process
Evidence codes: IBA biological aspect of ancestor; IMP mutant phenotype

Any process that stops, prevents or reduces the frequency, rate or extent of extrinsic apoptotic signaling pathway.

Genes annotated directly (2):
- snx13 (sorting nexin 13): acts upstream of or within, IMP PMID:25295779
- src (SRC proto-oncogene, non-receptor tyrosine kinase): involved in, IBA

Further genes annotated to more specific terms (7):
faim2b, faimb, grinab, rnf34a, rnf34b, si:ch211-284o19.8, tmbim1a

Identifier: GO:2001237
Synonyms: negative regulation of extrinsic apoptotic signalling pathway
Parent terms: is a negative regulation of apoptotic signaling pathway; is a regulation of extrinsic apoptotic signaling pathway
Regulates: negatively regulates extrinsic apoptotic signaling pathway
Child terms with annotated genes: negative regulation of extrinsic apoptotic signaling pathway via death domain receptors (7)
